Structure: cell body rind of adult optic lobe
Species: Drosophila melanogaster
Database: Alliance of Genome Resources curated wild-type expression
Description: Region of the adult brain cell body rind that overlies the neuropil of the optic lobe. It includes the regions that overlie the lamina, medulla, lobula and lobula plate.
Identifier: FBbt:00111152
Synonyms: cortex of optic lobe; OLBR; optic lobe cell body rind; rOL
Parent terms: is a cell body rind region; part of adult optic lobe; part of cell body rind of adult protocerebrum
Child terms with annotated genes: cell body rind of adult lobula plate (3); adult optic lobe cell body glial cell (8); cell body rind of adult medulla (18); cell body rind of adult lamina (10)

Genes expressed here (3):
- CG30015 (uncharacterized protein): (wandering third instar larval stage, in situ reporter)
- kis (kismet): (wandering third instar larval stage, in situ reporter)
- pnt (pointed): (wandering third instar larval stage, in situ reporter)

Further genes annotated to more specific terms (26):
ap bi bsh ChAT ct Delta dimm DIP-gamma Dll dpr11 e Eaat1 elav ey Gli Inx2 moody nAChRbeta1 Ncc69 nrv2 Ntan1 Optix sws Vdup1 Vsx1
Vsx2
